# Mast cell, Peripheral blood

Organism: Homo sapiens
Source: CellMarker 2.0
Tissue: Peripheral blood
Condition: normal

Marker genes (2):
- CCL4 (C-C motif chemokine ligand 4): experiment (PMID 34975900)
- CD69 (CD69 molecule): experiment (PMID 34650562)

Cell Ontology: CL:0000097
Papers: IL-17 + Mast Cell/T Helper Cell Axis in the Early Stages of Acne. Frontiers in immunology 2021 (PMID 34650562) | Novel Insights Into Gene Signatures and Their Correlation With Immune Infiltration of Peripheral Blood Mononuclear Cells in Behcet’s Disease. Frontiers in immunology 2022 (PMID 34975900)
